# PC-MYB1 (AT4G32730)

Organism: Arabidopsis thaliana
Source: AGRIS AtRegNet

Unconfirmed direct targets, activated, PMID 17287251 (1):
- SYP111 (syntaxin of plants 111)
